p38α inhibitor 4
Homo sapiens, Probes & Drugs

Targets (7):
- BRSK1 (BR serine/threonine kinase 1): biochemical pActivity 5.1
- GPX4 (glutathione peroxidase 4): biochemical pActivity 4.2
- GSK3B (glycogen synthase kinase 3 beta): biochemical pActivity 5.3
- MAP4K4 (mitogen-activated protein kinase kinase kinase kinase 4): biochemical pActivity 5.3
- MAP4K5 (mitogen-activated protein kinase kinase kinase kinase 5): biochemical pActivity 5.3
- PIM1 (Pim-1 proto-oncogene, serine/threonine kinase): biochemical pActivity 5.3
- PIM3 (Pim-3 proto-oncogene, serine/threonine kinase): biochemical pActivity 5.7
